InterPro Predicted Protein Domain Annotations
Organism: Homo sapiens
Source: Harmonizome
Protein domains predicted for gene products based on sequence similarity to known domain signatures

Active regulator of SIRT1: RPS19BP1
KRR1 interacting protein 1: KRI1
GCR1-cAMP receptor: GPR157
Glycoside hydrolase, family 2: GUSB
Translation elongation factor, IF5A, hypusine site: EIF5A, EIF5A2, EIF5AL1
Nicotinate phosphoribosyltransferase family: NAMPT, NAPRT
Histone H4, conserved site: H4C16
Apoptosis regulator, Bcl-2: BCL2
Equilibrative nucleoside transporter 4: SLC29A4
Melanoma-associated antigen 9: MAGEA9
DDB1- and CUL4-associated factor 16: DCAF16
Urea transporter: SLC14A1, SLC14A2
Alanine dehydrogenase/NAD(P) transhydrogenase, conserved site-1: NNT
DNA nucleotidylexotransferase (TdT): DNTT
Tetratricopeptide repeat protein 28: TTC28
Phosphatidate phosphatase PPAPDC1A/PPAPDC1B: PLPP4, PLPP5
Teratocarcinoma-derived growth factor Cripto: CRIPTO
Retroviral aspartyl protease: PEG10
GDP-L-galactose/GDP-D-glucose phosphorylase: GDPGP1
Paired amphipathic helix: GON4L, SIN3A, SIN3B
Fibroblast growth factor 23: FGF23
GTP1/OBG, conserved site: DRG1, DRG2
p53-regulated apoptosis-inducing protein 1: TP53AIP1
Structural maintenance of chromosomes Smc2: SMC2
Formin, protein diaphanous homologue 3: DIAPH3
Methylmalonate-semialdehyde dehydrogenase: ALDH6A1
Tight junction protein ZO-1: TJP1
Tumour necrosis factor receptor 11: TNFRSF11A, TNFRSF11B
Lon protease, bacterial/eukaryotic-type: LONP1, LONP2
Dual oxidase maturation factor: DUOXA1, DUOXA2
